Organism: Macaca mulatta
Source: Gene Ontology annotations
Aspect: biological process
Evidence codes: IEA electronic annotation

Genes annotated directly (1):
- MAP2K4 (mitogen-activated protein kinase kinase 4): involved in, IEA

GO term: smooth muscle cell apoptotic process
Any apoptotic process in a smooth muscle cell. Smooth muscle consists of non-striated, elongated, spindle-shaped cell found lining the digestive tract, uterus, and blood vessels.
Identifier: GO:0034390
Synonyms: apoptosis of smooth muscle cells; programmed cell death of smooth muscle cells by apoptosis; programmed cell death, smooth muscle cells; SMC apoptosis; smooth muscle cell programmed cell death by apoptosis
Parent terms: is a muscle cell apoptotic process
